Organism: Bos taurus
Source: Gene Ontology annotations
Aspect: molecular function
Evidence codes: IBA biological aspect of ancestor; IEA electronic annotation

Genes annotated directly (7):
- GRIN1: contributes to, IEA | enables, IEA
- GRIN3B: contributes to, IBA
- GRIN2B: enables, IBA; IEA
- GRIN2C: enables, IBA; IEA
- GRIN3A: contributes to, IBA | enables, IEA
- GRIN2D: enables, IBA; IEA
- GRIN2A: enables, IEA

GO term: NMDA glutamate receptor activity
A cation channel that opens in response to binding by extracellular glutmate, but only if glycine or D-serine is also bound and the membrane is depolarized. Voltage gating is indirect, due to ejection of bound magnesium from the pore at permissive voltages.
Identifier: GO:0004972
Synonyms: N-methyl-D-aspartate selective glutamate receptor activity; NMDA receptor
Parent terms: is a glutamate-gated receptor activity; is a voltage-gated monoatomic ion channel activity
